CENISERTIB
Homo sapiens, Harmonizome dataset DGIdb Drug Targets 2026

Link: https://dgidb.org/results?searchType=drug&searchTerms=CENISERTIB
Set type: drug
Association: protein-drug associations by data aggregation and curation
Measurement: association by data aggregation

Genes (116):
AURKB, AURKA, LYN, AURKC, AKT1, DCLK1, BTK, ABL1, KIT, TSSK2, MATK, CSNK1G3, CAMK2A, TSSK1B, FLT3, NEK4, CDC42BPA, PRKCI, CSNK1G1, PRKG1, PRKX, CSNK1G2, HIPK4, PRKCZ, SGK2,
FER, NEK2, DYRK1B, HIPK2, CAMK2D, IKBKE, MARK2, MELK, TBK1, PAK1, BRSK1, CAMK2B, CAMK2G, TNK2, STK17A, DAPK3, MKNK2, PKN2, CDC7, PRKACA, PAK4, PTK2B, MARK3, IRAK1, PRKCQ,
MAP3K20, CSNK1D, MAP4K2, PIM3, PDPK1, PRKCG, STK3, FRK, LTK, ITK, MINK1, MST1R, LIMK1, PRKAA1, KDR, TAOK1, CLK2, PLK4, PRKD2, MAP4K5, ACVR1, PRKD3, IRAK4, PRKCD, FYN,
MAP4K4, MAPK9, CHEK2, CDK7, RPS6KB1, BLK, ROCK1, LRRK2, MAP2K2, AXL, ROS1, CHEK1, CLK4, SYK, ROCK2, ERBB4, CDK5, MAPK8, NTRK2, INSR, IGF1R, SRC, LCK, TYK2, MAP2K1,
PDGFRA, CDK1, CSF1R, RET, FLT4, FLT1, JAK3, FGFR3, PDGFRB, CDK2, MET, ALK, FGFR1, JAK2, ERBB2, EGFR
